PD230038
Homo sapiens, Probes & Drugs

Targets (18):
- ALDH1A1 (aldehyde dehydrogenase 1 family member A1): biochemical pActivity 4.45
- ALOX15 (arachidonate 15-lipoxygenase): biochemical pActivity 4.9
- AMPC: biochemical pActivity 5.0
- BLM (BLM RecQ like helicase): biochemical pActivity 4.6
- FFP: biochemical pActivity 4.25
- FTL (ferritin light chain): biochemical pActivity 4.55
- HSD17B10 (hydroxysteroid 17-beta dehydrogenase 10): biochemical pActivity 4.7
- KDM4E (lysine demethylase 4E): biochemical pActivity 4.7
- KMT2A (lysine methyltransferase 2A): biochemical pActivity 4.65
- L3MBTL1 (L3MBTL histone methyl-lysine binding protein 1): biochemical pActivity 5.05
- MAPT (microtubule associated protein tau): biochemical pActivity 4.45
- MEN1 (menin 1): biochemical pActivity 4.65
- POLB (DNA polymerase beta): biochemical pActivity 5.2
- RECQL (RecQ like helicase): biochemical pActivity 4.9
- TDP1 (tyrosyl-DNA phosphodiesterase 1): biochemical pActivity 5.2
- TGR: biochemical pActivity 4.35
- TSHR (thyroid stimulating hormone receptor): biochemical pActivity 4.4
- USP2 (ubiquitin specific peptidase 2): biochemical pActivity 4.55
